GOBP_CHROMOSOMAL_5_METHYLCYTOSINE_DNA_DEMETHYLATION_PATHWAY
Mus musculus, MSigDB 2026.2.Mm, GO biological process

chromosomal 5-methylcytosine DNA demethylation pathway

Exact source: GO:0141166

Members (5):
- Tet2 (tet methylcytosine dioxygenase 2)
- Apobec1 (apolipoprotein B mRNA editing enzyme, catalytic polypeptide 1)
- Hnrnpab (heterogeneous nuclear ribonucleoprotein A/B)
- A1cf (APOBEC1 complementation factor)
- Syncrip (synaptotagmin binding, cytoplasmic RNA interacting protein)
